HEYL (hes related family bHLH transcription factor with YRPW motif like)
Homo sapiens, ChEA3 tissue library, muscle

Content: genes co-expressed with the factor in samples of this tissue

Co-expressed genes (300):
RASSF4, MYMK, PKP1, DCLK1, MEGF10, BCAS1, ADGRA1, TTC24, SPATS2L, F13A1, VASH2, NES, PURB, OLFML2A, MRAS, ITGA6, TAMALIN, TAS1R1, MYOG, CORO7, THSD1, CDK5R1, MAP1A, GPR153, KLF5,
MTSS2, KIF5B, CEACAM16, ST8SIA2, HES6, CCNY, MMP11, PRUNE2, LZTS1, AQP3, ZBTB7C, CCDC54, SHF, FOLR1, MAP3K7CL, TUBA1A, CHRNA1, RAB15, CH507-42P11.2, KRT80, PLEKHG5, ABLIM3, IFFO1, CDH15, GRAMD2B,
AZIN2, MYBPH, KCNH1, CHRD, EXOG, CDK18, JAM2, CTD-2195M15.1, CLSTN2, LDLRAD3, ZNF668, FADS3, LFNG, WWTR1, ELAVL2, IGFBPL1, PNPLA3, FMNL1, NCAM1, DLL1, PACSIN1, HTR3E, MOB1B, FCHSD2, JPT1,
TUBB6, AC010878.3, CLIC4, ITGA7, ARNT2, PGBD5, MICAL1, SEMA4C, ASH2LP1, INPPL1, TTC9, AIF1L, CHST15, SYTL2, UTS2R, KCNA10, ADGRG5, DOK3, TMEM169, PIPOX, ENO1P2, OLFML2B, CD82, RAPSN, KIAA1549,
HHAT, RTN4, RSPH1, GPC2, C6orf15, FLVCR2, DTX4, CYRIA, LMO7, MPRIP, RGMB, EGLN3, VDR, IGSF23, SETD7, ADORA1, RP11-386I14.3, MAL, ADAMTS7P3, MACF1, GNAZ, PPM1E, SERPINB12, CASS4, COL5A3,
NCKAP5L, CSGALNACT2, ADAMTS14, RASGRF1, AIRE, LRRN1, CXXC5, TNFRSF25, PALLD, LSP1, MFSD2A, CTDSPL, LCE3A, DAG1, STARD13, CDH13, RAPGEF1, JAM3, IL20RA, SHISA2, CHRM4, GJD4, IL6RP1, WDR5, VPS37B,
PRR5, SERINC2, PLEKHG7, STYK1, CH507-9B2.2, PPP1R14B, RP1-186E20.1, PEA15, L1CAM, MAMDC2, CHRNG, GOLGA8B, C1QL4, PRKX, NTM, PSD2, DMBT1, ITGA4, AC006130.4, PPM1F, ARHGEF2, TMEM72, SORT1, LIMS1, MAP3K7,
GABRR1, DEPDC7, EIF2AP4, ADAMTS7, SNTB1, RASA1, GDPD5, ATAT1, CHIT1, GNAT1, SYT6, BOK, S100A4, PXN, CHD3, PLIN3, TRMT112P5, FGFR4, PLXNA1, DDX5, CABP7, CASP3, PPIAL4C, CERKL, KPRP,
SYT8, SPARC, AHRR, SERPINA11, PLAU, CH507-9B2.1, PPME1, USP17L1, MYCL, SOHLH2, SHD, AQP5, TSPAN33, CDV3, TRAF4, SEPTIN11, ADAMTS5, HIVEP3, CH507-42P11.8, NRXN2, DYNC1I2, KREMEN2, AGPAT5, FDPS, RHOA,
BCL2L11, CHST3, GPSM2, FAM178B, REEP1, CXCL13, RAD23B, ANKRD10, FTSJ1, CDK2AP1, RPTN, MAPK15, STK38, ANKS1A, KCNQ4, CTNNA1, VAX2, SCN8A, PCDH19, VSTM4, CMKLR1, ADGRE5, ALPL, SOX11, C1orf216,
NCBP2, GFRA1, C10orf55, RUNX1, SLC44A3, VAMP5, FYN, IGKV1D-22, AC008522.1, DBH, SRP68P3, TMT1B, CCNG2, AJUBA, LANCL2, CDC42EP1, DPYSL5, RNF11, DOK7, SOX8, MICALL1, TNFSF4, PTPN12, GRB2, NOTCH3,
CNN3, PRDX6, FERMT3, CLLU1-AS1, SFXN3, PLAAT5, SEPTIN9, CYB5B, RP11-468E2.1, CST6, S100A16, TUFT1, C6orf118, PARVA, VAMP1, B3GALT2, PCGF3, RAPH1, IGFL1P1, TBATA, UBTD2, PKNOX2, FBLN7, CORO7-PAM16, CSDC2
